# GO0050884 neuromuscular process controlling posture

Organism: Homo sapiens
Source: miEAA, miRWalk GO mature

microRNAs (11):
hsa-miR-1-3p hsa-miR-124-3p hsa-miR-132-3p hsa-miR-18a-5p hsa-miR-192-5p hsa-miR-215-5p hsa-miR-26b-5p hsa-miR-335-5p hsa-miR-484 hsa-miR-615-3p hsa-miR-93-5p
